Relations of Homo sapiens CD44 in curated interaction databases, through Pathway Commons

CD44 interacts with ABCB5 (BioGRID) [PMID 28205554]; ABCE1 (BioGRID) [PMID 25659154]; ACTR2 (IntAct/HPRD) [PMID 17092940]; ACTR3 (IntAct/HPRD) [PMID 17092940]; AKT1 (BioGRID) [PMID 28205554]; AKT3 (IntAct/BioGRID) [PMID 30833792]; AMPD2 (IntAct/BioGRID) [PMID 28514442, 33961781]; ANK1 (BioGRID/HPRD) [PMID 9519902, 15051494]; ANLN (BioGRID) [PMID 31586073]; APEX1 (BioGRID) [PMID 28986522]; AQR (IntAct/BioGRID) [PMID 28514442, 33961781]; ARF6 (BioGRID) [PMID 34079125]; ARHGEF1 (BioGRID/HPRD) [PMID 12748184]; ARHGEF12 (BioGRID/HPRD) [PMID 16565089]; ARL14 (BioGRID) [PMID 35844135]; ARL4C (BioGRID) [PMID 35844135]; ARNT (BioGRID) [PMID 28205554]; ATF2 (IntAct/BioGRID) [PMID 22304920]; ATG9A (IntAct/BioGRID) [PMID 28514442, 33961781]; AXL (BioGRID) [PMID 35022314]; BAG1 (BioGRID) [PMID 22863883]; BAG5 (BioGRID) [PMID 32850835]; BCL2L13 (BioGRID) [PMID 31536960]; BSG (BioGRID) [PMID 19176383]; CAMKV (IntAct/BioGRID) [PMID 28514442, 33961781].
CD44 interacts with CAV1 (BioGRID) [PMID 21701559]; CCND2 (BioGRID) [PMID 28205554]; CD4 (HPRD) [PMID 7539755]; CD74 (IntAct/BioGRID/HPRD) [PMID 8343954, 27872288, 29190904]; CD81 (IntAct) [PMID 32900848]; CD9 (IntAct/DIP) [PMID 9117348, 26686862]; CDC40 (IntAct/BioGRID) [PMID 28514442, 33961781]; CDC42 (BioGRID) [PMID 31871319]; CDC5L (IntAct/BioGRID) [PMID 28514442]; CDC73 (IntAct/BioGRID) [PMID 26496610]; CDK4 (BioGRID) [PMID 28205554]; CDK6 (BioGRID) [PMID 28205554]; CDKN2A (BioGRID) [PMID 28205554]; CDKN2B (BioGRID) [PMID 28205554]; CHERP (IntAct/BioGRID) [PMID 26496610]; CHMP4B (BioGRID) [PMID 31586073]; CIT (BioGRID) [PMID 31586073]; CLCN7 (IntAct/BioGRID) [PMID 28514442, 33961781]; COL14A1 (BioGRID/HPRD) [PMID 8986622]; COL1A1 (HPRD) [PMID 1730778]; COL1A2 (HPRD) [PMID 1730778]; CREM (BioGRID) [PMID 35227662]; CRYBG1 (IntAct/BioGRID) [PMID 26496610]; CSK (HPRD) [PMID 11084024]; CTBP1 (IntAct) [PMID 31041561].
CD44 interacts with CTDSPL (IntAct/BioGRID) [PMID 27880917]; CTNNA1 (BioGRID) [PMID 37381005]; CYB5R3 (BioGRID) [PMID 31536960]; CYLD (BioGRID) [PMID 31067453]; DBN1 (IntAct/BioGRID) [PMID 26496610]; DHRS2 (IntAct/BioGRID) [PMID 28514442, 33961781]; DMP1 (HPRD) [PMID 11825898]; DPP8 (BioGRID) [PMID 22863883]; DYNLL1 (IntAct/BioGRID) [PMID 26496610]; ECT2 (BioGRID) [PMID 31586073]; EGFR (BIND/BioGRID/HPRD) [PMID 11606076, 12093135, 15597342, 16565089, 23265944, 35384245]; EHD1 (BioGRID) [PMID 35616188]; ELAVL1 (BioGRID) [PMID 19322201]; EMP3 (BioGRID) [PMID 33961781]; ENO1 (BioGRID) [PMID 34373756]; EP300 (BioGRID) [PMID 21701559]; EPB41 (HPRD) [PMID 12901833]; EPB41L3 (BIND) [PMID 15688033]; EPHA2 (BioGRID) [PMID 28205554]; ERBB2 (IntAct/BioGRID/HPRD) [PMID 11606076, 12093135, 17092940, 28205554]; ERBB4 (BioGRID/HPRD) [PMID 11825873]; EZH2 (BioGRID) [PMID 36517590]; EZR (IntAct/BioGRID/HPRD) [PMID 12032545, 12370738, 20711218]; FBXO43 (BioGRID) [PMID 34645483]; FGF2 (IntAct/BioGRID/HPRD) [PMID 7532176, 28514442, 33961781].
CD44 interacts with FGFR1 (IntAct/BioGRID) [PMID 15597342, 28514442, 33961781, 35384245]; FGFR2 (IntAct/BioGRID) [PMID 28514442, 33961781]; FGFR4 (BioGRID) [PMID 28205554]; FGFRL1 (IntAct/BioGRID) [PMID 28514442, 33961781]; FLNA (IntAct/BioGRID) [PMID 26496610]; FLOT2 (BioGRID) [PMID 21701559]; FMNL1 (BioGRID) [PMID 23182705]; FN1 (BioGRID) [PMID 1730778]; FYN (BioGRID/HPRD) [PMID 9573028]; GARS1 (HPRD) [PMID 15452148]; GLIS2 (BioGRID) [PMID 28205554]; GMEB1 (IntAct/BioGRID) [PMID 28514442, 33961781]; GMEB2 (IntAct/BioGRID) [PMID 28514442, 33961781]; GOT1 (BioGRID) [PMID 33961781]; GPC1 (BioGRID) [PMID 27576135]; GRM1 (BioGRID) [PMID 28205554]; GTF3C1 (IntAct/BioGRID) [PMID 28514442, 33961781]; GTF3C2 (IntAct/BioGRID) [PMID 28514442, 33961781]; GTF3C3 (IntAct/BioGRID) [PMID 28514442, 33961781]; GTF3C5 (BioGRID) [PMID 33961781]; GTF3C6 (IntAct/BioGRID) [PMID 28514442, 33961781]; HADHA (IntAct/BioGRID) [PMID 28514442, 33961781]; HADHB (IntAct/BioGRID) [PMID 28514442, 33961781]; HBEGF (BioGRID/HPRD) [PMID 7532176, 33961781]; HDAC2 (BioGRID) [PMID 30737378].
CD44 interacts with HGF (IntAct) [PMID 22897854]; HMGB1 (IntAct/BioGRID) [PMID 29721183]; HMMR (HPRD) [PMID 12939665]; HRAS (BioGRID) [PMID 30639242]; HSPA5 (BioGRID) [PMID 36042349]; HSPA8 (BioGRID) [PMID 32687490]; HYAL2 (IntAct) [PMID 25864644]; ICAM2 (HPRD) [PMID 9472040]; IGFBP3 (IntAct/BioGRID/HPRD) [PMID 12127836, 30184438]; IQGAP1 (BioGRID) [PMID 15655247]; IRAK3 (BioGRID) [PMID 33961781]; ISY1 (IntAct/BioGRID) [PMID 28514442]; ITGA4 (IntAct/DIP) [PMID 21257905]; ITGB1 (BioGRID) [PMID 21701559]; KDELR2 (BioGRID) [PMID 28205554]; KIF14 (BioGRID) [PMID 31586073]; KIF20A (BioGRID) [PMID 31586073]; KIF23 (BioGRID) [PMID 31586073]; KIR2DL4 (BioGRID) [PMID 33961781]; KRAS (BioGRID) [PMID 30639242, 34079125]; LAMA3 (IntAct/BioGRID) [PMID 28514442, 33961781]; LAMP1 (IntAct/BioGRID) [PMID 29568061]; LATS2 (BioGRID) [PMID 28205554]; LCK (BioGRID/HPRD) [PMID 8576267, 9573028]; LEMD3 (IntAct/BioGRID) [PMID 28514442].
CD44 interacts with LGALS1 (IntAct/BioGRID) [PMID 28514442, 33961781]; LGALS3 (BioGRID) [PMID 33961781]; LGALS8 (BioGRID) [PMID 33961781]; LGALS9 (BioGRID) [PMID 33961781]; LIMA1 (IntAct/BioGRID) [PMID 26496610]; MAB21L2 (IntAct/BioGRID) [PMID 30833792]; MADCAM1 (HPRD) [PMID 2474557]; MAP2K3 (BioGRID) [PMID 28205554]; MAP2K5 (BioGRID) [PMID 28205554]; MARCHF8 (BioGRID) [PMID 34067416]; MARK2 (BioGRID) [PMID 31080060]; MBOAT7 (IntAct/BioGRID) [PMID 28514442]; MDM4 (BioGRID) [PMID 28205554]; MET (IntAct/BioGRID) [PMID 22897854, 28205554]; METTL8 (IntAct/BioGRID) [PMID 28514442, 33961781]; MMP1 (HPRD) [PMID 11381077]; MMP7 (BioGRID/HPRD) [PMID 11825873]; MMP9 (HPRD) [PMID 10652271]; MOB2 (BioGRID) [PMID 37536630]; MOB3C (BioGRID) [PMID 37536630]; MSN (IntAct/BioGRID) [PMID 9472040, 23855374]; MSX2 (BioGRID) [PMID 35356984]; MT-RNR2 (IntAct) [PMID 30184438]; MTCH2 (IntAct/BioGRID) [PMID 28514442, 33961781]; MTNAP1 (IntAct/BioGRID) [PMID 28514442, 33961781].
CD44 interacts with MYC (BioGRID) [PMID 35013218]; MYH9 (IntAct/BioGRID) [PMID 26496610]; MYO19 (IntAct/BioGRID) [PMID 26496610]; NAA50 (BioGRID) [PMID 33961781]; NF2 (BioGRID/HPRD) [PMID 12356905, 17891137, 19351837, 24912773, 28205554]; NIPSNAP2 (IntAct/BioGRID) [PMID 28514442]; NPC1 (BioGRID) [PMID 33144569]; NRAS (BioGRID) [PMID 30639242]; NUPR1 (BioGRID) [PMID 32780723]; OSBPL8 (IntAct/BioGRID) [PMID 28514442, 33961781]; OTUB1 (BioGRID) [PMID 30709928]; PARP2 (IntAct/BioGRID) [PMID 28514442, 33961781]; PDGFRA (BioGRID) [PMID 28205554]; PDPK1 (IntAct/BioGRID) [PMID 31980649]; PHRF1 (IntAct/BioGRID) [PMID 26496610]; PINK1 (BioGRID) [PMID 31300519]; PKN1 (HPRD) [PMID 15123640]; POR (BioGRID) [PMID 31536960]; PRDM10 (IntAct/BioGRID) [PMID 28514442, 33961781]; PRKCI (IntAct/BioGRID) [PMID 28514442, 31980649, 33961781]; PRKCZ (IntAct/BioGRID) [PMID 22610405, 31980649]; PTPRC (BioGRID) [PMID 9573028]; RAB11A (BioGRID) [PMID 37232246]; RAB25 (BioGRID) [PMID 37232246]; RAB4A (BioGRID) [PMID 37232246].
CD44 interacts with RAC1 (BioGRID) [PMID 31871319]; RAC2 (BioGRID) [PMID 31871319]; RAC3 (BioGRID) [PMID 31871319]; RAD18 (BioGRID) [PMID 27377895]; RAF1 (BioGRID) [PMID 28205554]; RBM22 (IntAct/BioGRID) [PMID 28514442]; RDX (HPRD) [PMID 9472040]; RHOA (BioGRID) [PMID 31871319]; RHOB (BioGRID) [PMID 31871319, 34079125]; RHOC (BioGRID) [PMID 31871319]; RHOD (BioGRID) [PMID 31871319]; RHOF (BioGRID) [PMID 31871319]; RHOG (BioGRID) [PMID 31871319]; RHOH (BioGRID) [PMID 31871319]; RHOJ (BioGRID) [PMID 31871319]; RHOQ (BioGRID) [PMID 31871319]; RHOU (BioGRID) [PMID 31871319]; RHOV (BioGRID) [PMID 31871319]; RND1 (BioGRID) [PMID 31871319]; RND2 (BioGRID) [PMID 31871319]; RND3 (BioGRID) [PMID 31871319]; RNF11 (BioGRID) [PMID 31985874]; RNF4 (BioGRID) [PMID 29180619]; SAR1A (BioGRID) [PMID 35844135]; SCYL3 (IntAct) [PMID 12651155].
CD44 interacts with SELE (IntAct/DIP/HPRD) [PMID 11402070, 19889975]; SLC16A1 (BioGRID) [PMID 19176383]; SLC16A3 (BioGRID) [PMID 19176383]; SLC16A4 (BioGRID) [PMID 19176383]; SLC39A9 (IntAct/BioGRID) [PMID 28514442, 33961781]; SLC3A2 (IntAct/BioGRID) [PMID 21397861, 22939629]; SLC7A11 (IntAct/BioGRID) [PMID 21397861, 30709928, 33878705]; SNX18 (IntAct/BioGRID) [PMID 28514442, 33961781]; SNX33 (IntAct/BioGRID) [PMID 28514442, 33961781]; SPN (HPRD) [PMID 9472040]; SPP1 (IntAct/HPRD) [PMID 10657301, 20146103, 20549562]; SQSTM1 (IntAct/BioGRID) [PMID 26496610, 28514442, 30581152, 33961781]; SRC (BioGRID) [PMID 9519902, 11084024, 21701559]; SRGN (HPRD) [PMID 9334256]; STAT3 (BioGRID) [PMID 21701559]; STAU1 (BioGRID) [PMID 36232890]; STK11 (BioGRID) [PMID 28205554]; SYNPO (IntAct/BioGRID) [PMID 26496610]; TCAF2 (IntAct/BioGRID) [PMID 28514442, 33961781]; TEFM (IntAct/BioGRID) [PMID 28514442, 33961781]; TGFBR1 (BioGRID/HPRD) [PMID 12145287, 15597342]; TGFBR2 (HPRD) [PMID 12145287]; TGOLN2 (BioGRID) [PMID 35696571]; TIAM1 (BioGRID/HPRD) [PMID 10636882]; TMEM160 (IntAct/BioGRID) [PMID 28514442, 33961781].
CD44 interacts with TNFRSF10A (IntAct/BioGRID) [PMID 30833792]; TNPO2 (IntAct/BioGRID) [PMID 28514442, 33961781]; TOMM40 (BioGRID) [PMID 31536960]; TRAF6 (IntAct) [PMID 17353931]; TRIM25 (BioGRID) [PMID 29117863]; TRIM67 (BioGRID) [PMID 36215168]; TSPAN12 (IntAct) [PMID 19587294]; TSPAN15 (IntAct) [PMID 26686862]; TSPAN5 (IntAct) [PMID 26686862]; USP28 (BioGRID) [PMID 30635654]; VANGL1 (IntAct/BioGRID) [PMID 28514442, 33961781]; VANGL2 (IntAct/BioGRID) [PMID 28514442, 33961781]; VAV2 (BioGRID/HPRD) [PMID 11606575]; VCAN (IntAct/BioGRID/HPRD) [PMID 10950950, 28514442, 33961781]; VDAC3 (BioGRID) [PMID 31536960]; VHL (BioGRID) [PMID 22234250]; VIRMA (BioGRID) [PMID 29507755]; WASL (IntAct/HPRD) [PMID 17092940]; XAB2 (IntAct/BioGRID) [PMID 28514442, 33961781]; ZBTB18 (IntAct) [PMID 35800763]; ZDHHC5 (IntAct) [PMID 31402609]; ZNF585A (BioGRID) [PMID 26496610].
CD44 is in a complex with HMMR (CORUM) [PMID 17392272]; LRP1 (CORUM) [PMID 22711991]; MAPK1 (CORUM) [PMID 17392272]; MAPK3 (CORUM) [PMID 17392272].